# histone H2B acetyltransferase activity (GO:0044013)

Organism: Homo sapiens
Source: miEAA, GO Annotations indirect mature

microRNAs (60):
- hsa-miR-6841-5p
- hsa-miR-6795-5p
- hsa-miR-1238-5p
- hsa-miR-1296-3p
- hsa-miR-181b-5p
- hsa-miR-1297
- hsa-miR-6755-5p
- hsa-miR-595
- hsa-miR-574-3p
- hsa-miR-92a-3p
- hsa-miR-6867-5p
- hsa-miR-6885-5p
- hsa-miR-335-5p
- hsa-miR-25-3p
- hsa-miR-498-5p
- hsa-miR-4447
- hsa-miR-7109-5p
- hsa-miR-6891-5p
- hsa-miR-328-5p
- hsa-miR-615-3p
- hsa-miR-4745-5p
- hsa-miR-200c-3p
- hsa-miR-4433b-3p
- hsa-miR-181d-5p
- hsa-miR-194-5p
- hsa-miR-26a-5p
- hsa-let-7b-5p
- hsa-miR-6835-5p
- hsa-miR-4758-5p
- hsa-miR-140-5p
- hsa-miR-6818-5p
- hsa-miR-149-5p
- hsa-miR-193b-3p
- hsa-miR-1305
- hsa-miR-200b-3p
- hsa-miR-129-5p
- hsa-miR-9-5p
- hsa-miR-204-3p
- hsa-miR-26b-5p
- hsa-miR-15a-5p
- hsa-miR-4465
- hsa-miR-555
- hsa-miR-30a-3p
- hsa-miR-4481
- hsa-miR-374b-5p
- hsa-miR-23b-3p
- hsa-miR-130b-5p
- hsa-miR-182-5p
- hsa-miR-3173-3p
- hsa-miR-150-5p
- hsa-miR-6887-5p
- hsa-miR-574-5p
- hsa-miR-4472
- hsa-miR-374a-5p
- hsa-miR-429
- hsa-miR-4428
- hsa-miR-21-5p
- hsa-miR-30c-5p
- hsa-miR-6885-3p
- hsa-miR-19b-3p
